ribose phosphate biosynthetic process
Homo sapiens, Harmonizome dataset GO Biological Process Annotations 2023

The chemical reactions and pathways resulting in the formation of ribose phosphate, any phosphorylated ribose sugar. (Gene Ontology, GO_0046390)

Link: http://amigo.geneontology.org/amigo/term/GO_0046390
Set type: biological process
Association: gene-biological process associations from curated gene annotations
Measurement: association by literature curation

Genes (7):
PRPS1L1, PRPSAP1, PRPS1, PRPS2, PRPSAP2, G6PD, DDR2
